LINC00210 (long independently transcribed non-coding RNA 210)
Homo sapiens, LncTarD

Positively regulated targets (2):
- IGF1R (insulin like growth factor 1 receptor): Thyroid cancer, ceRNA(miR-195-5p), cell proliferation(+);cell migration(+);cell invasion(+); PMID 31240707
- NOTCH3 (notch receptor 3): Nasopharynx carcinoma, ceRNA(miR-328-5p), cell proliferation(+);cell invasion(+); PMID 30341249

Negatively regulated targets (2):
- miR-328-5p: Non-small cell lung cancer, sponge, cell proliferation(+);cell invasion(+);cell migration(+); PMID 32266029
- MIR328 (microRNA 328): Malignant glioma, sponge, cell proliferation(+);cell migration(+); PMID 33110451
